Organism: Homo sapiens
Source: Probes & Drugs

Targets (5):
- CHRM1 (cholinergic receptor muscarinic 1): inhibitor; drug target
- CHRM2 (cholinergic receptor muscarinic 2): inhibitor; drug target
- CHRM3 (cholinergic receptor muscarinic 3): inhibitor
- CHRM4 (cholinergic receptor muscarinic 4): inhibitor; drug target
- CHRM5 (cholinergic receptor muscarinic 5): inhibitor; drug target

Compound: SOFPIRONIUM
